lobar
Homo sapiens, Harmonizome dataset GeneRIF Biological Term Annotations

Set type: biological term
Association: gene-biological term associations from literature-supported statements describing functions of genes
Measurement: association by literature curation

Genes (147):
- STH (saitohin)
- MAPT (microtubule associated protein tau)
- PPP3CA (protein phosphatase 3 catalytic subunit alpha)
- TANC2 (tetratricopeptide repeat, ankyrin repeat and coiled-coil containing 2)
- SLC25A13 (solute carrier family 25 member 13)
- GNAI1 (G protein subunit alpha i1)
- EVPL (envoplakin)
- EZR (ezrin)
- FOXP2 (forkhead box P2)
- IGSF8 (immunoglobulin superfamily member 8)
- NEGR1 (neuronal growth regulator 1)
- APOE (apolipoprotein E)
- CLTCL1 (clathrin heavy chain like 1)
- H2BC13 (H2B clustered histone 13)
- NCDN (neurochondrin)
- SFPQ (splicing factor proline and glutamine rich)
- HNRNPA2B1 (heterogeneous nuclear ribonucleoprotein A2/B1)
- LRRK2 (leucine rich repeat kinase 2)
- HSP90AA1 (heat shock protein 90 alpha family class A member 1)
- CA1 (carbonic anhydrase 1)
- VEGFA (vascular endothelial growth factor A)
- NOC3L (NOC3 like DNA replication regulator)
- TCP1 (t-complex 1)
- CTNNB1 (catenin beta 1)
- ERLIN2 (ER lipid raft associated 2)
- PSAT1 (phosphoserine aminotransferase 1)
- PHGDH (phosphoglycerate dehydrogenase)
- HSPA1A (heat shock protein family A (Hsp70) member 1A)
- VCP (valosin containing protein)
- BDNF (brain derived neurotrophic factor)
- SQSTM1 (sequestosome 1)
- CSRP1 (cysteine and glycine rich protein 1)
- RBM45 (RNA binding motif protein 45)
- RAN (RAN, member RAS oncogene family)
- SYN3 (synapsin III)
- CHMP2B (charged multivesicular body protein 2B)
- TUBB2A (tubulin beta 2A class IIa)
- SYP (synaptophysin)
- HPRT1 (hypoxanthine phosphoribosyltransferase 1)
- TGIF1 (TGFB induced factor homeobox 1)
- ATXN2 (ataxin 2)
- STIL (STIL centriolar assembly protein)
- HSP90AA5P (heat shock protein 90 alpha family class A member 5, pseudogene)
- TNPO1 (transportin 1)
- HSPA12B (heat shock protein family A (Hsp70) member 12B)
- TARDBP (TAR DNA binding protein)
- HNRNPDL (heterogeneous nuclear ribonucleoprotein D like)
- SLC3A2 (solute carrier family 3 member 2)
- SPTB (spectrin beta, erythrocytic)
- HIP1 (huntingtin interacting protein 1)
- LOC643387
- KIF24 (kinesin family member 24)
- WNT5A (Wnt family member 5A)
- GRN (granulin precursor)
- ATP6V1H (ATPase H+ transporting V1 subunit H)
- STX1A (syntaxin 1A)
- GLUD1 (glutamate dehydrogenase 1)
- VCAN (versican)
- GSTM3 (glutathione S-transferase mu 3)
- EIF4A2 (eukaryotic translation initiation factor 4A2)
- SYT1 (synaptotagmin 1)
- NOS3 (nitric oxide synthase 3)
- AKR1B1 (aldo-keto reductase family 1 member B)
- TUBA4A (tubulin alpha 4a)
- IMMT (inner membrane mitochondrial protein)
- NAXE (NAD(P)HX epimerase)
- TCFL5 (transcription factor like 5)
- CALCA (calcitonin related polypeptide alpha)
- DCTN1 (dynactin subunit 1)
- DECR1 (2,4-dienoyl-CoA reductase 1)
- HSPB1 (heat shock protein family B (small) member 1)
- AP2B1 (adaptor related protein complex 2 subunit beta 1)
- GLS (glutaminase)
- UBQLN2 (ubiquilin 2)
- TMEM106B (transmembrane protein 106B)
- ENO2 (enolase 2)
- SLC6A4 (solute carrier family 6 member 4)
- TUBB1 (tubulin beta 1 class VI)
- TLR2 (toll like receptor 2)
- SIRPB1 (signal regulatory protein beta 1)
- PSEN1 (presenilin 1)
- AP2A1 (adaptor related protein complex 2 subunit alpha 1)
- TDRD1 (tudor domain containing 1)
- CBR1 (carbonyl reductase 1)
- TUBA4B (tubulin alpha 4b)
- INTS6 (integrator complex subunit 6)
- BAG1 (BAG cochaperone 1)
- AQP4 (aquaporin 4)
- STX1B (syntaxin 1B)
- CBR3 (carbonyl reductase 3)
- PRNP (prion protein (Kanno blood group))
- BEST2 (bestrophin 2)
- TUBB (tubulin beta class I)
- GBF1 (golgi brefeldin A resistant guanine nucleotide exchange factor 1)
- CADM3 (cell adhesion molecule 3)
- SH3GL1 (SH3 domain containing GRB2 like 1, endophilin A2)
- MAST4 (microtubule associated serine/threonine kinase family member 4)
- FUS (FUS DNA/RNA binding protein)
- AMPH (amphiphysin)
- AP1B1 (adaptor related protein complex 1 subunit beta 1)
- HDAC6 (histone deacetylase 6)
- MIR590 (microRNA 590)
- PRKACA (protein kinase cAMP-activated catalytic subunit alpha)
- GFAP (glial fibrillary acidic protein)
- C9orf72 (C9orf72-SMCR8 complex subunit)
- PPP3CC (protein phosphatase 3 catalytic subunit gamma)
- DCUN1D1 (defective in cullin neddylation 1 domain containing 1)
- GPI (glucose-6-phosphate isomerase)
- SDHA (succinate dehydrogenase complex flavoprotein subunit A)
- STIP1 (stress induced phosphoprotein 1)
- STXBP1 (syntaxin binding protein 1)
- ARF5 (ARF GTPase 5)
- DNM2 (dynamin 2)
- PRMT3 (protein arginine methyltransferase 3)
- SNAP25 (synaptosome associated protein 25)
- GOT1L1 (glutamic-oxaloacetic transaminase 1 like 1)
- SCRN1 (secernin 1)
- CALB2 (calbindin 2)
- MDH1 (malate dehydrogenase 1)
- CNTNAP1 (contactin associated protein 1)
- PRDX2 (peroxiredoxin 2)
- CAMK2A (calcium/calmodulin dependent protein kinase II alpha)
- PRPH (peripherin)
- PRMT1 (protein arginine methyltransferase 1)
- PFN1 (profilin 1)
- SPPL2A (signal peptide peptidase like 2A)
- PRMT8 (protein arginine methyltransferase 8)
- APP (amyloid beta precursor protein)
- LDHA (lactate dehydrogenase A)
- GPX1 (glutathione peroxidase 1)
- HNRNPA1 (heterogeneous nuclear ribonucleoprotein A1)
- NDUFS1 (NADH:ubiquinone oxidoreductase core subunit S1)
- MYH15 (myosin heavy chain 15)
- GLUD2 (glutamate dehydrogenase 2)
- H2BC14 (H2B clustered histone 14)
- SEPTIN2 (septin 2)
- PLA2G6 (phospholipase A2 group VI)
- PGD (phosphogluconate dehydrogenase)
- CAND1 (cullin associated and neddylation dissociated 1)
- TUBB4B (tubulin beta 4B class IVb)
- AP2A2 (adaptor related protein complex 2 subunit alpha 2)
- DDX10 (DEAD-box helicase 10)
- CXCL8 (C-X-C motif chemokine ligand 8)
- EEF1A1 (eukaryotic translation elongation factor 1 alpha 1)
- PRDX4 (peroxiredoxin 4)
- PRRT2 (proline rich transmembrane protein 2)
- PSEN2 (presenilin 2)
